Gene list: LPAR6 IDG GPCR ARCHS4 coexpression
Species: Homo sapiens
Database: Enrichr library ARCHS4 IDG Coexp
Set type: genes whose expression correlates most with the named gene across public RNA-seq samples
Resource: http://amp.pharm.mssm.edu/archs4

Genes (299):
CGAS SOCS2 PDE4B RPL7P33 GPR34 RNF125 RPS4Y2 C3AR1 ARHGAP9 USP29 CD53 VSIG4 TIPE2 PSMC1P2 RP11-342F17.2 PSME2P2 GRK6P1 C1QA ADCY7 PHF11 ADORA3 ARPC5 MTND4P10 MR1 BDH2
EMBP1 CASP1 EMB CLEC2B RPL37P15 HLA-DMB RGS16 LAPTM5 MICOS10P3 HECA NIFKP3 LRRD1 RPS4XP13 GIMAP5 RPL7P24 COLQ NCOA4 TMEM52B RP11-389O22.5 AC007383.6 GJD4 EMILIN2 NFKBID JCHAIN TREM2
RPS4XP19 CARD8 C3orf62 TRAF6 CD163 CLECL1 FCRL4 AL034550.1 PLEKHO2 HMGB1P9 TRMT10B TIAL1 RP11-170N16.1 COL23A1 CTD-2583A14.9 AC104308.2 C9orf153 RPL7P51 HLA-DPA1 DOCK10 DAZAP2 PARVG H4C10P RP11-437B10.1 DLGAP2
USF1 RPL7P58 CTD-2186M15.1 TREX1 STAB1 RPL6P8 HLA-DMA ISCU EVI2A CTD-2518G19.1 AC008074.1 HCLS1 ADAT2 SLCO2B1 FCER1G F13A1 RP11-438P9.2 SULT1C4 AIF1 FPR3 AC013262.1 TMIGD3 CMC1 GIMAP4 MTND2P13
IFNGR1 BAZ1A RP4-665N4.4 LACC1 EIF4A1P9 GIMAP1 CD68 GOLGA6L1 FOLR2 ARL6IP5 ARHGDIB RP11-927P21.5 P2RY14 APOLD1 RPL18AP8 ERG MARF1 HLA-DRA CX3CR1 CEACAM21 IFI16 CASP4 TLR2 CD69 RPL7P12
SH3TC1 ADGRF1 SLC2A9 SIGLEC9 RGL1 GPR68 GPR171 C1QC NCR3 AC092580.1 AL592183.1 GBP4 RUNX2 DOCK8 KLF6 LAIR1 ZDHHC23 GIMAP8 RP11-274E7.2 CEACAM4 RPL7P36 APOL2 RP11-316K19.3 SAMHD1 LCP2
ACOT11 JAML ACTBP6 RBM26 PIK3R5 LGMN TASL TNFRSF18 RPL29P14 CHRNB3 RPL19P18 CLEC12A FBXL9P OR7E148P MTBP DENND1B GBP2 RP11-815N9.2 RP11-693N9.2 UBBP1 FUCA1 RP11-383F6.1 FCGRT MSR1 KLRF2
RP11-460N20.4 BNIP2 RP11-366M4.15 AL353898.1 MCTP1 AC125238.2 PDLIM1P4 RPL7AP38 TRIM60P14 CALHM6 CDC42SE2 MYL6P1 CD84 PFN4 AOAH PTGES3L-AARSD1 MS4A7 CARINH RP11-72H11.1 ECSCR SEPSECS RNF141 HLA-DRB5 PIM2 RGS1
RP11-395P16.1 RPL7P18 CMAHP AC027612.3 CD180 HMGB1P13 GIMAP6 TPT1P6 UBE2Q2 RP11-1094M14.8 HIGD2B LY86 IL12RB1 STK17B MILR1 NLRC4 GMFG FCGR1A CD74 CCR1 CYBB GPR174 LST1 CYTH4 RP11-553E24.1
SH3BP2 ZNF304 CKLF PTPRE SUPT20HL1 NAIP TCEANC RP11-269C4.1 RP11-416L21.1 HEXD ITM2A TMEM127 SMIM3 P2RX4 IL7R PEX3 NPL HNRNPH1 RP11-287J9.1 CMKLR1 IFI30 PIWIL4 MERTK IL2RG CTC-458A3.1
RP11-467L13.5 ADAP2 SLC31A2 DPYD ETV6 KLRC1 TRIM38 RCBTB2 SRARP RIT1 TYROBP KCNK13 RPL13P NBPF8 SPDYE21 NLRC3 NCKAP1L PHYKPL LGALS9 CASP2 HIGD1AP14 GLIPR1 RPS2P4 FRG1GP B2M
RP11-177C12.4 CD34 CYTIP CD4 AC093106.6 CH17-125A10.1 PTAR1 EDEM1 LHFPL2 RPS15P5 FRG1DP FGD2 RP11-1G11.2 CTD-2301A4.1 ISY1 IRGM CTSS CSF1R SIDT1 SLC5A10 HLA-DPB1 ASAH1 ZNF276 PECAM1
